microRNA set: Evasion of Oxidative Stress Induced Senescence Due to p16INK4A Defects
Species: Homo sapiens
Database: miEAA, miRPathDB Reactome mature

microRNAs (18):
- hsa-miR-1-5p
- hsa-miR-124-3p
- hsa-miR-145-5p
- hsa-miR-15b-5p
- hsa-miR-193b-3p
- hsa-miR-195-5p
- hsa-miR-216b-5p
- hsa-miR-29a-3p
- hsa-miR-34a-5p
- hsa-miR-34b-3p
- hsa-miR-34b-5p
- hsa-miR-34c-5p
- hsa-miR-449a
- hsa-miR-497-5p
- hsa-miR-506-3p
- hsa-miR-5197-5p
- hsa-miR-615-3p
- hsa-miR-6790-3p
